Organism: Macaca mulatta
Source: Gene Ontology annotations
Aspect: biological process
Evidence codes: IBA biological aspect of ancestor; IEA electronic annotation

Genes annotated directly (4):
- ABCD1 (ATP binding cassette subfamily D member 1): involved in, IEA; IBA
- ABCD2 (ATP binding cassette subfamily D member 2): involved in, IBA
- ABCD3 (ATP binding cassette subfamily D member 3): involved in, IEA; IBA
- ABCD4 (ATP binding cassette subfamily D member 4): involved in, IBA

GO term: long-chain fatty acid import into peroxisome
The directed movement of a long-chain fatty acid into a peroxisome. A long-chain fatty acid has an aliphatic tail containing 13 to 22 carbons.
Identifier: GO:0015910
Synonyms: peroxisomal long-chain fatty acid import; peroxisomal long-chain fatty acid uptake
Parent terms: is a long-chain fatty acid transport; is a peroxisomal membrane transport; is a intracellular lipid transport; is a fatty acid transmembrane transport
